Organism: Homo sapiens
Source: Harmonizome dataset TargetScan Predicted Nonconserved microRNA Targets
Set type: microRNA
Association: target gene-microRNA associations predicted using nonconserved miRNA seed sequences
Measurement: association by computational motif search

Genes (189):
IL15, UBA3, SEC23B, SHLD2, ZNF555, KRTAP26-1, MDFIC, DCPH1, C2orf15, TRIM23, LSMEM1, DIAPH3, CPPED1, ZSWIM2, KCNJ10, C12orf75, CBY1, RBM4, ALDH3A2, SLC6A4, KSR2, SERBP1, METTL4, STN1, TMEM236,
ABCB5, CDKL2, G0S2, SNRPE, PRR13, HHEX, WRN, ZNF684, FANCA, MASTL, C1S, CMYA5, CXCL6, C7, PBOV1, GDA, ZNF177, RET, CLUL1, WTAP, ZNF559-ZNF177, PCDHB4, DSG1, ZNF449, TARS3,
SHISA4, POP7, SAP18, UBR7, RDH11, CSF1, PTH, CCDC34, KRT23, TSEN34, GABRR1, NMUR2, TFB1M, GLYATL1, HSD17B11, SLC25A27, NRG4, SRPX, KRT76, SLC39A12, NKAPD1, FMR1, MMP10, RPS6KA5, PLSCR4,
COX8C, KRTAP2-3, SNX31, MFF, NPFFR2, LCORL, PTGER2, PDK1, SYT6, RBM25, RAG1, FBXL5, RBBP8, RAB30, UBC, RPL36A, CTAGE4, FAM53A, CTAGE9, NALF1, CASP8, WDR33, GABRA1, UGT2B10, RAD51B,
CTAGE6, CARF, GNPTAB, STEAP4, MDM4, DUT, AIG1, BTAF1, ATP12A, ZNF853, MCHR1, PIGS, FKBP5, ABCC5, CTSK, TCIM, TSHR, SRPRB, VPS37A, PARP1, CERCAM, PIGM, BDH1, PSEN1, MATN3,
SLAIN1, ANTXR2, BCO1, CREG2, ATP6V1C1, VSIG10, ZNF250, ANGEL2, LIG4, ATF7, SLC16A10, ZNF614, ZNF74, MPP7, ABCB7, PDE3B, ANXA4, SLC13A1, AGL, TYW1, GALNT13, TYW1B, ATP6V0E1, GADD45A, GZMK,
GPR65, GUCY1A1, CCDC137, KRT38, SCN9A, DAD1, CNTNAP3B, TMOD2, PPARGC1A, CNTNAP3, SLC8A1, CRY1, IER5L, ATG101, IRF8, PDLIM2, DENND1B, CFLAR, ARHGAP21, APRG1, LHCGR, DMRT3, RFXAP, ERAP1, KCTD16,
R3HDM1, GADD45B, MREG, WDR47, RUFY2, CCL1, APAF1, HADHB, WDFY4, REPS2, CNOT4, RO60, STIM2, SYT16

Gene list: hsa-miR-130a
Link: http://www.targetscan.org/cgi-bin/targetscan/vert_70/targetscan.cgi?mirg=hsa-miR-130a
